Organism: Homo sapiens
Source: DisGeNET, curated associations
Class: Disease or Syndrome

Associated genes (4):
- PRKAR1A (protein kinase cAMP-dependent type I regulatory subunit alpha): score 0.40; ORPHANET; 1 papers
- PDE11A (phosphodiesterase 11A): score 0.32; ORPHANET; 1 papers
- PRKACA (protein kinase cAMP-activated catalytic subunit alpha): score 0.30; ORPHANET; 1 papers
- PDE8B (phosphodiesterase 8B): score 0.30; ORPHANET; 1 papers

Disease: Primary pigmented nodular adrenocortical disease
UMLS: C4304832
